microRNA set: Spheroids Cellular
Species: Homo sapiens
Database: miEAA, miRWalk Organs mature

microRNAs (1):
- hsa-miR-299-5p
